TG(18:1(9Z)/20:2n6/24:1(15Z))
Homo sapiens, Harmonizome dataset HMDB Metabolites of Enzymes

Link: http://www.hmdb.ca/metabolites/HMDB50045
Set type: metabolite
Association: protein-metabolite associations by manual literature curation
Measurement: association by literature curation

Genes (34):
LIPF, LIPC, APOC3, LIPG, PNLIPRP2, CPT2, MGLL, APOA4, CEL, PNLIPRP1, APOE, MOGAT3, APOA5, CES1, MOGAT1, LPL, P4HB, DGAT2, PLB1, LIPA, MOGAT2, LIPE, SLC27A1, CETP, CPT1B,
MTTP, APOA1, CPT1A, CD36, PNLIP, PNPLA3, DGAT1, APOB, PNPLA4
